Organism: Mus musculus
Source: PathWhiz, Enrichment Map gene sets
Note: members projected from human orthologs

Genes (20):
- Aldh4a1 (aldehyde dehydrogenase 4 family, member A1)
- Arg1 (arginase, liver)
- Asl (argininosuccinate lyase)
- Ass1 (argininosuccinate synthetase 1)
- Ckb (creatine kinase, brain)
- Cps1 (carbamoyl-phosphate synthetase 1)
- Dao (D-amino acid oxidase)
- Eprs1 (glutamyl-prolyl-tRNA synthetase 1)
- Gamt (guanidinoacetate methyltransferase)
- Gatm (glycine amidinotransferase (L-arginine:glycine amidinotransferase))
- Glud1 (glutamate dehydrogenase 1)
- Got1 (glutamic-oxaloacetic transaminase 1, soluble)
- Nos1 (nitric oxide synthase 1, neuronal)
- Oat (ornithine aminotransferase)
- Otc (ornithine transcarbamylase)
- P4ha3 (procollagen-proline, 2-oxoglutarate 4-dioxygenase (proline 4-hydroxylase), alpha polypeptide III)
- Prodh (proline dehydrogenase)
- Pycr2 (pyrroline-5-carboxylate reductase family, member 2)
- Rars2 (arginyl-tRNA synthetase 2, mitochondrial)
- Slc25a15 (solute carrier family 25 (mitochondrial carrier ornithine transporter), member 15)

Pathway: Hyperornithinemia-Hyperammonemia-Homocitrullinuria [HHH-syndrome]
Identifier: PW000482
